Organism: Homo sapiens
Source: Harmonizome dataset GAD Gene-Disease Associations
Set type: disease
Association: gene-disease associations curated from genetic association studies
Measurement: genetic association by data aggregation from genome-wide association and other genetic association studies

Genes (7):
- BCL2 (BCL2 apoptosis regulator)
- ICAM1 (intercellular adhesion molecule 1)
- P2RY1 (purinergic receptor P2Y1)
- P2RY12 (purinergic receptor P2Y12)
- BAX (BCL2 associated X, apoptosis regulator)
- NOS3 (nitric oxide synthase 3)
- ITGA2B (integrin subunit alpha 2b)

Gene set: hematology indices
disease cluster belonging to disease group hematological (Genetic Association Database)
